Organism: Homo sapiens
Source: MSigDB 2026.2.Hs, Reactome pathways

Members (24):
F11, PROC, ADAMTS13, ANO6, APP, F8, TPST1, GP5, GP1BA, GP9, F9, TPST2, COL1A1, PROS1, GGCX, FGG, F10, COL1A2, VWF, FGA, FGB, GP1BB, F5, F2

Gene list: REACTOME_DISEASES_OF_HEMOSTASIS
Diseases of hemostasis
Exact source: R-HSA-9671793
